Set: CAROTID INTIMA MEDIA THICKNESS (MEAN)
Species: Homo sapiens
Database: Enrichr library GWAS Catalog 2025
Set type: genes mapped to variants associated with a trait
Resource: https://www.ebi.ac.uk/gwas

Genes (31):
ITPKC, VCAN, EGLN2, CYP2A7, CYP2B6, APOC4, BCAM, SPTBN4, APOE, COQ8B, NECTIN2, TSPAN17, SHKBP1, LTBP4, RAB4B, SNRPA, NUMBL, MIA, APOC1, HAPLN1, KLHL38, RELB, MCPH1, RPS23, TOMM40,
APOC2, CYP2A6, CLPTM1, CBFA2T3, TRAPPC2L, ATG10
